microRNA set: Highly expressed in Mesoderm precursor derived
Species: Rattus norvegicus
Database: miEAA, Cellular miRNAome Highly expressed mature

microRNAs (2):
- rno-miR-92a-3p
- rno-miR-92b-3p
